LINC02384
Homo sapiens, Enrichr library lncHUB lncRNA Co-Expression

Set type: genes whose expression correlates most with the named gene across public RNA-seq samples
Resource: https://amp.pharm.mssm.edu/lnchub/

Genes (100):
ACAD11 ACMSD AGBL3 ALPK2 ANGPTL4 APOBEC3H APOL3 ARHGAP25 ASPA BHMT2 BNIP3 C12orf43 C19orf67 C5orf15 CALHM6 CCR5 CD40 CD70 CDK18 CGREF1 CISD1 CISD2 CLEC18C CLEC4E CLRN3
CNDP2 COL23A1 COXFA4L2 CRYZ CYB5A CYP2J2 DAB2 EGLN3 ENPEP ENPP3 FBXO17 GAL3ST1 GALNT14 GIMAP1-GIMAP5 GIMAP4 GIMAP5 GIMAP7 GIT2 GLRX GNGT2 GSTA2 GZMK HCK HPCAL1 HRH2
HSD3B7 IKBIP IL32 INSIG2 KHK LGALS2 MAP3K14 MAP3K7CL NFKBIE NKG7 NNMT NPHP3-ACAD11 NR1H3 NR1H4 PHKA2 PLIN2 POFUT4 RBP5 RGS14 SEC14L6 SEMA5B SLC15A4 SLC17A3 SLC23A3 SLC28A1
SLC2A5 SLC37A4 SLC39A14 SLC5A10 SLC5A9 SLC6A13 SMPDL3A SNX10 SOD2 SPAG4 TAL2 TCN2 TEX11 TFEC TIPE2 TLR3 TM4SF18 TMEM140 TMEM176A TMEM176B TMEM37 TNIP1 UBD VCAM1 ZNF395
